regulation of sodium ion transmembrane transporter activity (GO:2000649)
Mus musculus, miEAA, GO Annotations indirect mature

microRNAs (38):
- mmu-miR-1195
- mmu-miR-1199-5p
- mmu-miR-143-3p
- mmu-miR-149-5p
- mmu-miR-15a-5p
- mmu-miR-17-5p
- mmu-miR-181a-5p
- mmu-miR-181b-5p
- mmu-miR-181c-5p
- mmu-miR-181d-5p
- mmu-miR-298-5p
- mmu-miR-301b-3p
- mmu-miR-3082-5p
- mmu-miR-3089-5p
- mmu-miR-324-3p
- mmu-miR-329-3p
- mmu-miR-340-5p
- mmu-miR-342-3p
- mmu-miR-362-3p
- mmu-miR-377-3p
- mmu-miR-421-3p
- mmu-miR-425-5p
- mmu-miR-466b-3p
- mmu-miR-466c-3p
- mmu-miR-466f-3p
- mmu-miR-466i-3p
- mmu-miR-466m-3p
- mmu-miR-466o-3p
- mmu-miR-466p-3p
- mmu-miR-490-3p
- mmu-miR-509-3p
- mmu-miR-5098
- mmu-miR-5135
- mmu-miR-669d-5p
- mmu-miR-671-5p
- mmu-miR-709
- mmu-miR-9-3p
- mmu-miR-9-5p
